Organism: Homo sapiens
Source: miEAA, miRWalk GO mature

microRNAs (13):
- hsa-miR-92a-3p
- hsa-miR-21-5p
- hsa-miR-93-5p
- hsa-miR-148b-3p
- hsa-miR-155-5p
- hsa-miR-186-5p
- hsa-miR-30a-5p
- hsa-miR-1-3p
- hsa-miR-335-5p
- hsa-miR-16-5p
- hsa-miR-1301-3p
- hsa-miR-26b-5p
- hsa-miR-31-5p

microRNA set: GO0007442 hindgut morphogenesis
